MFAP3L (Homo sapiens): relations recorded in curated interaction databases

MFAP3L interacts with AGO2 (BioGRID) [PMID 29955039]; KRAS (BioGRID) [PMID 34079125].